tRNA aminoacylation
Homo sapiens, Harmonizome dataset GO Biological Process Annotations 2025

The chemical reactions and pathways by which the various amino acids become bonded to their corresponding tRNAs. The most common route for synthesis of aminoacyl tRNA is by the formation of an ester bond between the 3'-hydroxyl group of the most 3' adenosine of the tRNA, usually catalyzed by the cognate aminoacyl-tRNA ligase. A given aminoacyl-tRNA ligase aminoacylates all species of an isoaccepting group of tRNA molecules. (Gene Ontology, GO_0043039)

Link: http://amigo.geneontology.org/amigo/term/GO:0043039
Set type: biological process
Association: gene-biological process associations from curated gene annotations
Measurement: association by literature curation

Genes (23):
- AARS1 (alanyl-tRNA synthetase 1)
- DARS2 (aspartyl-tRNA synthetase 2, mitochondrial)
- DTD1 (D-aminoacyl-tRNA deacylase 1)
- EPRS1 (glutamyl-prolyl-tRNA synthetase 1)
- FARS2 (phenylalanyl-tRNA synthetase 2, mitochondrial)
- GARS1 (glycyl-tRNA synthetase 1)
- GATB (glutamyl-tRNA amidotransferase subunit B)
- GATC (glutamyl-tRNA amidotransferase subunit C)
- HARS1 (histidyl-tRNA synthetase 1)
- IARS1 (isoleucyl-tRNA synthetase 1)
- IARS2 (isoleucyl-tRNA synthetase 2, mitochondrial)
- LARS1 (leucyl-tRNA synthetase 1)
- LARS2 (leucyl-tRNA synthetase 2, mitochondrial)
- MARS1 (methionyl-tRNA synthetase 1)
- MARS2 (methionyl-tRNA synthetase 2, mitochondrial)
- NARS1 (asparaginyl-tRNA synthetase 1)
- QARS1 (glutaminyl-tRNA synthetase 1)
- QRSL1 (glutaminyl-tRNA amidotransferase subunit QRSL1)
- RARS1 (arginyl-tRNA synthetase 1)
- RARS2 (arginyl-tRNA synthetase 2, mitochondrial)
- VARS1 (valyl-tRNA synthetase 1)
- WARS2 (tryptophanyl tRNA synthetase 2, mitochondrial)
- YARS2 (tyrosyl-tRNA synthetase 2)
